Organism: Homo sapiens
Source: Harmonizome dataset TargetScan Predicted Nonconserved microRNA Targets
Set type: microRNA
Association: target gene-microRNA associations predicted using nonconserved miRNA seed sequences
Measurement: association by computational motif search

Genes (472):
CFAP47 RIMBP2 GLYATL2 SBNO1 CHRNA7 TBC1D9 SKAP2 KCNJ5-AS1 ALPK2 DNAJC21 CDNF BTD SLC60A2 BBS12 COG6 SSR1 CHST11 AHCTF1 BLMH URI1 CFHR4 CFHR3 ZNF461 CEP89 LPL
VPS50 EIF3A PTCD2 RSPH4A TK2 IHO1 TMX4 RPS6KA5 USP38 DAGLB RARRES1 TTC22 CHM MS4A10 KLF10 CCNG1 POFUT1 NAAA NEUROD4 SLC25A12 SPTBN5 EIF1AY KRTAP9-4 KRTAP9-8 HS3ST2
MICALL2 TMEM132B LARP1B DISC1 RPP30 SAP30BP KRTAP9-9 CXCR2 KRTAP9-2 IL12RB2 BTG2 MYB GRAMD1C IFT81 SMLR1 WDR11 NDUFC2 TSPYL5 UPK1B NUP160 STARD7-AS1 ARHGAP10 ARHGAP25 DDX21 RMI1
ENSA ZNF134 PRAMEF19 ACE2 GPSM3 THEM4 SELENOH WWC3 IDI2 NUDT19 INHBE NUSAP1 ZNF792 CLEC17A L1TD1 PLEKHA5 UGDH NAA40 PRAMEF1 SIRT6 SLC29A4 SLC22A7 LOC391003 FANCD2 COMMD9
TBC1D28 UGT3A1 SS18 MRTO4 STRN4 BMP8B KHDC4 MIR646HG ADGRF1 AFMID SIGLEC8 VXN SNRNP48 TNFRSF10D RAB3D LRTOMT C19orf12 FOXP4 CNKSR1 ZNF114 OPA3 SH2D4B HACE1 KAT2B PRR13
FBXO44 RBP1 ENC1 RNASE9 ZNF528 PIN4 FBXL2 SUV39H1 CRIPTO CLRN3 MELTF DDX11 ZNF747 PADI3 TIMM50 ZNF558 SLC19A3 MCPH1 KIAA1143 IFT38 TCIM GPA33 TFCP2 SLC34A2 FDXACB1
TMPRSS4 ZBTB3 EPB41L3 HSPA5 IL12RB1 LRRC10 ANGPT2 NUDT4 PAG1 RIPK1 LOC253044 DHRS12 ASB16-AS1 NCMAP BORCS8 RBM26 SEC14L1 ACTR10 ZIK1 PRRG1 ACSM5 RASGRP4 GINS1 WDR44 MBP
HRH2 GTF3C5 RAB3GAP1 EIF2AK2 NDUFB9 PIGW RASSF1 TOLLIP RNF135 RNF32 OTOS ZNF490 STMP1 PAIP2B ANKRD42 TSEN34 HAUS3 FAM3A FMN2 APP PACRGL DPPA4 GRWD1 FZD5 SLC35D4
FGD2 COX6B2 TNFRSF9 FARP2 SLC19A4P MISO1 FGFR2 ZNF234 MAP2K2 ELF2 ZNF154 SLC43A3 SHC4 ZNF587 SRR CEACAM8 VPS33A DCDC1 ATG9B FKBP5 CYP4V2 TP53 VPS13A CFAP418 ANKS4B
TNFRSF10C POC1B-GALNT4 ZNF2 GALNT4 TAT PLA2G4E PFAS ZNF621 ADAMTS13 SRSF12 CDC20B GFRAL KLHL6 TMPO ARHGEF16 GPC2 NCCRP1 CHP2 NT5M MTERF4 UBE2J2 RNF207 TOMM40L ZMYND11 GLIS3
LY9 ZNF20 DCSTAMP CCND2 ZNF716 ZNF671 PLA2G4D DIABLO RCBTB2 LEAP2 CEP44 TAGLN3 FPR2 HEYL ALDH7A1 DIPK2B MCUR1 KERA NTRK2 TRMT2B KCNK16 DZIP1 ARSB TLL1 TES
SACM1L NUAK2 NHLRC1 MANSC1 DFFB GIGYF2 SERINC5 IFNAR2 ZDHHC9 ARMH3 ZNF471 RSAD1 LOC100130357 LITAF FUS ADGRG3 MESD TRIP13 SPCS3 MIGA2 SHE KISS1R MLANA TEX261 SPRYD7
KCNA1 ZNF112 XRCC5 EMB FKBP9 INKA2 C1orf174 TPM2 SLC24A2 PSTPIP2 ST6GAL1 TBC1D15 PAPOLG VPS13B RBM18 ZNF624 SLC36A2 DGCR6 ZNF583 NDRG3 VENTX HAVCR2 CNDP1 HMX2 TECPR2
RTN4IP1 SNAP25 FARP1 CA13 FDFT1 ASB16 SMIM7 MSMO1 DUSP18 ZNHIT6 SLC25A32 RAB3B USP9X YPEL4 PLEC EPHA10 NAIP SIGLEC11 RNF11 LURAP1 ZC3HAV1 ABCB5 CISH SIN3A CCL16
CCDC70 UFSP2 TCL1A KIAA1671 BCR PXDN TMT1A ZNF24 GATC CD302 BCAS1 LY75-CD302 EMC10 QSOX1 TCAF2 TFAP2B CD109 SPN ECPAS CASP7 SETD7 MRPL49 ZNF764 NAP1L5 SLC11A2
RUFY2 BEND3 ZBTB34 SNAI3 UBOX5 COPS6 CIITA ZFP30 ORC4 DGCR6L PPP3CB SLC17A6 CORIN CYP1B1 DLEU7 ANGPTL2 CAMKK2 ADA2 SGCB DAND5 POLR2F RBBP4 NOX1 SLC46A3 USF2
OLFML1 MTRF1L HADHB ITIH4 HDAC5 IYD KCNE4 GNE NUCKS1 ARL17A CNTNAP4 CEP104 C21orf91 CHAMP1 ITGA4 TMEM52B TRIM33 C11orf42 SPIN3 ALG2 PPFIBP2 TMEM218 PHKA2 BTNL9 ULK2
ELAPOR1 VMAC CCL22 PDE1B ITGA10 PHF8 ORAI3 GTF3C4 SENP8 SPATA8 EXOC2 TRIM59 MAPK9 FNDC3A CYP1A1 MPP7 ZNF491 TNFRSF11A ZNF619 NEFL CD2 LCLAT1 IMPA1 ACADM ZNF770
PLXNA4 PCYT1B TH CHD6 HSD3B2 CDO1 WASF3 RINL SIPA1L3 TOR3A HIF3A USH1C SCML2 EDN1 SCOC ZMAT1 WNT3A ZNF468 SPART RRP15 STIL NIPA2

Gene list: hsa-miR-4786-5p
Link: http://www.targetscan.org/cgi-bin/targetscan/vert_70/targetscan.cgi?mirg=hsa-miR-4786-5p
